Organism: Homo sapiens
Source: MSigDB C2, Enrichment Map gene sets

Genes (12):
- BCL2 (BCL2 apoptosis regulator)
- PRNP (prion protein (Kanno blood group))
- APLP1 (amyloid beta precursor like protein 1)
- LAMC1 (laminin subunit gamma 1)
- RPSA (ribosomal protein SA)
- LAMA1 (laminin subunit alpha 1)
- NFE2L2 (NFE2 like bZIP transcription factor 2)
- GFAP (glial fibrillary acidic protein)
- LAMB1 (laminin subunit beta 1)
- DNAJB6 (DnaJ heat shock protein family (Hsp40) member B6)
- HSPA5 (heat shock protein family A (Hsp70) member 5)
- DNAJB1 (DnaJ heat shock protein family (Hsp40) member B1)

Pathway: BIOCARTA_PRION_PATHWAY
